Cell type: Mast cells, Tibial articular cartilages
Species: Homo sapiens
Database: singleCellBase
Papers: Synovial cell cross-talk with cartilage plays a major role in the pathogenesis of osteoarthritis
Tissue: Tibial articular cartilages

Markers, PMID 32616761 (1):
TPSAB1
